PP_2260-3 iModulon
Pseudomonas putida KT2440, iModulonDB, dataset precise321

Function: PP_2260-3, sugar transport
Category: Carbon
Method: independent component analysis of an RNA expression compendium
Expression variance explained: 0.73%

Member genes:
- PP_2260: putative glycerol-phosphate ABC transporter, ATP-binding protein [Inorganic ion transport and metabolism]
- PP_2261: Sugar ABC transporter, ATP-binding protein [Inorganic ion transport and metabolism]
- PP_2262: sugar ABC transporter, permease protein [Inorganic ion transport and metabolism]
- PP_2263: Sugar ABC transporter, permease protein [Inorganic ion transport and metabolism]
- PP_5505: conserved transmembrane protein of unknown function [Function unknown]
- PP_2264: putative Sugar ABC transporter, periplasmic sugar-binding protein [Carbohydrate transport and metabolism]
